Organism: Canis lupus familiaris
Source: Gene Ontology annotations
Aspect: biological process
Evidence codes: IEA electronic annotation

Genes annotated directly (3):
- CADM1 (cell adhesion molecule 1): involved in, IEA
- DAG1 (dystroglycan 1): involved in, IEA
- TENM2 (teneurin transmembrane protein 2): involved in, IEA

GO term: retrograde trans-synaptic signaling by trans-synaptic protein complex
Cell-cell signaling from postsynapse to presynapse, across the synaptic cleft, mediated by trans-synaptic protein complex.
Identifier: GO:0098942
Parent terms: is a retrograde trans-synaptic signaling; is a trans-synaptic signaling by trans-synaptic complex
